Organism: Homo sapiens
Source: Enrichr library BioPlex 2017
Set type: proteins that physically interact with the named protein or belong to its complex
Resource: http://bioplex.hms.harvard.edu/

Genes (17):
AKAP14 CD164L2 CENPO EDNRA GNAT1 GRPR IL4R LPAR6 PDCD1 PTGIR RRM1 SGK1 SLC20A1 SLC5A5 SRPRB SYP TIMMDC1

Set: ARL5B
